arterial endothelial cell
Homo sapiens, Harmonizome dataset TISSUES Text-mining Tissue Protein Expression Evidence Scores

Set type: tissue
Association: protein-tissue associations from automated text-mining of biomedical literature
Measurement: association by text-mining

Genes (196):
NOS3, ATL3, EFNB2, ACVRL1, EPHB4, DLL4, HSPD1, VCAM1, SMPD1, PRR16, KNG1, BMPR2, ICAM1, CKAP4, SELE, ARID2, TMEM100, CAV1, PTPRM, CDH5, TNF, FGF2, CAT, LARS1, NSF,
GCH1, EDN1, HSPBP1, GJA5, MFAP2, VEGFA, DEPP1, PDGFB, PDGFC, SEC31A, DECR1, UBE2D3, NAPA, NOTCH1, DEPDC1, AKT1, SLC38A1, OLR1, HSP90AA1, ROBO4, GOLGA5, TXNRD3, SOX18, E2F8, CRAT,
RTN4, PLG, NOSTRIN, PES1, GIPC1, GJA4, NQO1, TGFB1, SIRT1, VASH2, CCL2, RAB12, EPHB2, ESAM, BANF1, EPAS1, VTI1B, HCAR2, RAPGEF3, SLC38A2, GDI1, APLN, PHACTR1, MFAP5, HTR2B,
ACE, THBD, TFAM, NFKBIA, HEY2, ALB, SORT1, STAT5A, EPHA6, CPB1, CXCL8, EPHA8, FASLG, NUF2, STX4, NR2F2, PRAC1, RBPJ, PARD3, LAMP1, BTRC, TXNRD1, SELP, SOD2, TICAM1,
SLC38A5, SERPINE1, VWF, ID1, MIR21, EFNB1, CXCL12, PDE2A, EVC, NOTCH4, SIRT2, EPHB6, BMP10, FN1, C2, IKBKE, HIF1A, NFE2L2, RALB, ANGPT2, BDP1, PPARA, SDC4, PROCR, ADM,
CASP3, BMP2, EGR1, STAT3, VASH1, CCNC, CXCL16, RCHY1, STX6, EGFL7, F8, IL1B, UBA1, CYB5R3, ECE1, KEAP1, MIRLET7B, KRIT1, MIR214, EFNA3, GJA1, UBE2D2, SCARF1, EPHA1, TPH1,
SCARB2, RAB2A, BMP4, CXCR2, AGTR2, ADORA2A, ANGPT1, CD36, DLL1, HMMR, IL6, MAP3K7, CPM, PPARG, PPARD, NOX5, HSPA4, F3, BMX, ATP2A3, CX3CL1, JUN, TNFRSF10A, RAC3, GUCY2C,
SCARB1, NPR1, PLAU, RAC1, SPINT1, MEOX2, CCL3, PLA2G1B, EPHB1, PDE3B, GLB1, TRAF2, PRDX5, HBA1, NT5E, NAMPT, ABCC6, PINX1, ITGB1, HBA2, PROC
